developmental and epileptic encephalopathy 91
Rattus norvegicus, Alliance of Genome Resources disease annotations

A developmental and epileptic encephalopathy characterized by onset of refractory multifocal seizures in the first weeks or years of life, delayed psychomotor development, poor or absent speech, and severe to profound intellectual disability that has material basis in heterozygous mutation in the PPP3CA gene on chromosome 4q24.

Identifier: DOID:0080472
Synonyms: DEE91; IECEE1; infantile or early childhood epileptic encephalopathy 1
Parent terms: is a autosomal dominant disease; is a developmental and epileptic encephalopathy
Evidence codes: IEA electronic annotation

Associated genes (1):
- Ppp3ca (protein phosphatase 3 catalytic subunit alpha): implicated via orthology, IEA based on PPP3CA (Hsa)
